nipple morphogenesis
Rattus norvegicus, Gene Ontology annotations

The process in which the nipple is generated and organized.

Identifier: GO:0060658
Parent terms: is a anatomical structure morphogenesis; part of mammary gland morphogenesis; part of nipple development
Child terms with annotated genes: nipple sheath formation (1)
Aspect: biological process
Evidence codes: ISO sequence orthology

Genes annotated directly (1):
- Rxfp1 (relaxin family peptide receptor 1): acts upstream of or within, ISO

Further genes annotated to more specific terms (1):
- Pthlh (parathyroid hormone-like hormone)
